# prpf8

Organism: Homo sapiens
Source: Harmonizome dataset GeneRIF Biological Term Annotations
Set type: biological term
Association: gene-biological term associations from literature-supported statements describing functions of genes
Measurement: association by literature curation

pre-mRNA processing factor 8. Pre-mRNA splicing occurs in 2 sequential transesterification steps. The protein encoded by this gene is a component of both U2- and U12-dependent spliceosomes, and found to be essential for the catalytic step II in pre-mRNA splicing process. It contains several WD repeats, which function in protein-protein interactions. This protein has a sequence similarity to yeast Prp8 protein. This gene is a candidate gene for autosomal dominant retinitis pigmentosa. [provided by RefSeq, Jul 2008] (NCBI Entrez Gene Database, 10594)

Genes (6):
APC2, CDCA5, PRPF3, PRPF31, PRPF8, SNW1
